transmembrane signaling receptor activity
Candida albicans SC5314, Gene Ontology annotations

Combining with an extracellular or intracellular signal and transmitting the signal from one side of the membrane to the other to initiate a change in cell activity or state as part of signal transduction.

Identifier: GO:0004888
Synonyms: transmembrane signalling receptor activity
Parent terms: is a signaling receptor activity
Child terms with annotated genes: G protein-coupled receptor activity (3); osmosensor activity (1)
Aspect: molecular function
Evidence codes: IBA biological aspect of ancestor

Genes annotated directly (2):
- PEP1 (type I sorting receptor): enables, IBA
- WSC1 (Wsc1p): enables, IBA

Further genes annotated to more specific terms (4):
GPR1, MSB2, STE2, STE3
